# signaling receptor activity (GO:0038023)

Organism: Rattus norvegicus
Source: miEAA, GO Annotations indirect mature

microRNAs (7):
rno-miR-199a-5p rno-miR-344b-1-3p rno-miR-27a-3p rno-miR-181a-5p rno-miR-181c-5p rno-miR-144-3p rno-miR-125b-5p
